Organism: Rattus norvegicus
Source: Rat Genome Database disease ontology annotations
Evidence codes: ISO sequence orthology

Genes annotated directly (1):
- Tk2 (thymidine kinase 2): ISO from ClinVar PMID:12682338

Disease: Mitochondrial DNA Depletion Syndrome, Myopathic Form
Identifier: DOID:9002774
Synonyms: Mitochondrial DNA Depletion Myopathy, Autosomal Recessive
Parent terms: is a mitochondrial DNA depletion syndrome; is a muscular disease
Child terms with annotated genes: mitochondrial DNA depletion syndrome 2 (1)
